Disease: Woodhouse-Sakati syndrome
Species: Mus musculus
Database: Alliance of Genome Resources disease annotations
Description: A syndrome characterized by hypogonadism, alopecia, diabetes mellitus, intellectual deficit and extrapyramidal signs with choreoathetoid movements and dystonia that has material basis in homozygous or compound heterozygous mutation in the DCAF17 gene on chromosome 2q31.1.
Identifier: DOID:0112264
Synonyms: diabetes-hypogonadism-deafness-intellectual disability syndrome; diabetes-hypogonadism-hearing loss-intellectual disability syndrome; hypogonadism, alopecia, diabetes mellitus, mental retardation, and extrapyramidal syndrome; hypogonadism, alopecia, diabetes mellitus, mental retardation, deafness, and extrapyramidal syndrome; progressive extrapyramidal disorder with primary hypogonadism, mental retardation, alopecia; progressive extrapyramidal disorder with primary hypogonadism, mental retardation, and alopecia
Parent terms: is a autosomal recessive disease; is a intellectual disability; is a hypogonadism; is a syndrome; is a basal ganglia disease; is a Cardiac Arrhythmias; is a diabetes mellitus; is a alopecia
Evidence codes: IEA electronic annotation

Associated genes (1):
- Dcaf17 (DDB1 and CUL4 associated factor 17): implicated via orthology, IEA based on DCAF17 (Hsa)
